Organism: Mus musculus
Source: Mouse Genome Informatics, Mammalian Phenotype annotations of single-gene genotypes

Genes whose perturbation gives this phenotype (4):
- Hoxa13 (homeobox A13): Hoxa13<Hd>/Hoxa13<Hd> PMID:10569982
- Epha1 (Eph receptor A1): Epha1<tm1Sld>/Epha1<tm1Sld> PMID:18802966
- Igf2r (insulin-like growth factor 2 receptor): Igf2r<tm1.1(IGF2R)Arte>/Igf2r<+> PMID:23468951
- ipv (imperforate vagina): ipv/ipv PMID:2614062

Phenotype: dilated uterine horn
an expansion in the volume or area of one or both of the pair of tubular extensions from the uterine body where the uterus and the uterine tubes meet, usually with an increase in contained fluid
Identifier: MP:0009087
Synonyms: dilated cornu uteri; dilated metral horn; dilated metral horns; dilated uterine horns; uterine horn dilation
Parent terms: is a abnormal uterine horn morphology
